# 550 min post first-cleavage Ce

Organism: Caenorhabditis elegans
Source: WormBase development annotations

The time period encompassing the 550th minute post first cleavage at 20 Centigrade with respect to Sulston's lineage tree.

Genes expressed at this stage: WBPaper00040986 (56):
alr-1 ama-1 attf-4 C25D7.10 C50F7.5 cdc-5L ceh-16 ceh-21 ceh-41 ceh-43 ceh-6 cep-1 cnd-1 dhhc-10 die-1 dsl-1 egl-27 egl-5 elt-1 elt-6 eor-1 F21D5.9 fkh-4 gadr-1 ges-1
glp-1 lin-26 lin-39 lsy-27 mab-5 madf-10 mnm-2 moe-3 myrf-2 nfyb-1 nhr-171 nhr-23 nhr-25 nhr-49 nhr-68 nhr-69 pal-1 pgp-3 pha-4 R144.3 rad-54.L2 rbm-26 saeg-2 sdz-28 sup-37
swsn-7 tbx-8 tps-2 ttx-3 unc-130 zip-8

Identifier: WBls:0000661
Parent terms: is a occurrent; is a C. elegans life stage occurring during 3-fold embryo; part of 3-fold embryo Ce
